Acetylcholinesterase (AChE)
Therapeutic Target Database, successful target

Gene: ACHE
Synonyms: YT; N-ACHE; ARACHE
Class: Carboxylic ester hydrolase
EC number: EC 3.1.1.7
Function: Role in neuronal apoptosis. Terminates signal transduction at the neuromuscular junction by rapid hydrolysis of the acetylcholine released into the synaptic cleft.

Drugs by highest clinical status
Approved: YM443 (modulator); Ambenonium (inhibitor); Demecarium bromide (inhibitor); Neostigmine (inhibitor); Isoflurophate (inhibitor); Tacrine (inhibitor); Malathion (inhibitor); Donepezil (modulator); Pyridostigmine (inhibitor); Galantamine (inhibitor); Edrophonium (inhibitor); Echothiophate Iodide (modulator); Rivastigmine (modulator); Pralidoxime Chloride (modulator); Huperzine A (inhibitor)
Phase 3: INM-176 (inhibitor); Amocarzine (inhibitor); Eptastigmine (inhibitor); (-)-Phenserine (inhibitor); Suronacrine maleate (modulator)
Phase 2: R-phenserine (inhibitor); T-82 (inhibitor); Methanesulfonyl fluoride (inhibitor); AD-35; Ladostigil (inhibitor)
Phase 1: GTP-004 (inhibitor); ZT-1 (inhibitor); KW-5092 (inhibitor); PRX-105 (inhibitor); CPC-250 (inhibitor); CPC-212 (inhibitor); Desoxypeganine (modulator)
Patented: PMID27967267-Compound-36; PMID27967267-Compound-47 (reactivator); PMID27967267-Compound-15 (inhibitor); Amidine oxime derivative 1 (reactivator); PMID27967267-Compound-stenine (inhibitor); PMID27967267-Compound-13 (inhibitor); Lycorine dimer salt derivative 1 (inhibitor); PMID27967267-Compound-neostenine (inhibitor); PMID27967267-Compound-3 (inhibitor); PMID27967267-Compound-39 (inhibitor); Tacrine-indole hybrid derivative 3 (inhibitor); Tacrine-caffeic acid hybrid derivative 1 (inhibitor); PMID27967267-Compound-52 (reactivator); PMID27967267-Compound-42 (inhibitor); Fluorinated donepezil derivative 2 (inhibitor); 2-PAM derivative 1 (reactivator); Tacrine-dihydropyridine hybrid derivative 1; 4-PAM derivative 1 (reactivator); Tacrine-indole hybrid derivative 1 (inhibitor); PMID27967267-Compound-48 (reactivator); Tacrine-phenothiazine hybrid derivative 1 (inhibitor); PMID27967267-Compound-27; Tacrine-indole hybrid derivative 2 (inhibitor); PMID27967267-Compound-49 (reactivator); PMID27967267-Compound-12 (inhibitor); Tacrine-caffeic acid hybrid derivative 2 (inhibitor); PMID27967267-Compound-7 (inhibitor); PMID27967267-Compound-14 (inhibitor); PMID27967267-Compound-neotuberostemonine (inhibitor); Galantamine analog 1 (inhibitor); PMID27967267-Compound-51 (reactivator); Fluorinated donepezil derivative 1 (inhibitor); PMID27967267-Compound-43 (inhibitor); PMID27967267-Compound-28; Quinazoline alkaloid derivative 1 (inhibitor); Egonol compound 1 (inhibitor); PMID29757691-Compound-8b (inhibitor); PMID29757691-Compound-8d (inhibitor); Tacrine heterodimer derivative 1 (inhibitor); PMID29757691-Compound-2a (inhibitor); Indoline derivative 1 (inhibitor); Di-substituted piperidine derivative 2 (inhibitor); Isochroman-4-ketone derivative 1 (inhibitor); PMID29757691-Compound-8a (inhibitor); PMID29757691-Compound-8c (inhibitor); PMID29757691-Compound-7 (inhibitor); PMID29757691-Compound-2a-i (inhibitor); PMID29757691-Compound-10 (inhibitor); Decyle nelycorine dibromo salt derivative 1 (inhibitor); PMID29757691-Compound-4 (inhibitor); Tetra-hydro-isoquinoline derivative 3 (inhibitor); Tetra-hydro-isoquinoline derivative 1 (inhibitor); Tetra-hydro-isoquinoline derivative 2 (inhibitor); Tetra-hydro-isoquinoline derivative 4 (inhibitor)
Discontinued in Phase 3: Zanapezil (inhibitor); VELNACRINE (inhibitor)
Discontinued in Phase 2: TAK-802 (inhibitor); SM-10888 (inhibitor); Physostigmine (inhibitor); HP-290 (inhibitor); Icopezil maleate (inhibitor); ZIFROSILONE (inhibitor); S-9977 (inhibitor); Caracemide (inhibitor)
Discontinued in Phase 1: NP-61 (inhibitor)
Preclinical: PHENSERINE TARTRATE (inhibitor); SPH-1285 (inhibitor)
Terminated: ABS-301 (modulator); NP-7557 (inhibitor); MF268 (inhibitor); F-3796 (inhibitor); FR-152558 (inhibitor); MF-8615 (inhibitor); CI-1002 (modulator); 7-methoxytacrine (inhibitor); Ro-46-5934 (inhibitor)
Investigative: Voacangine (inhibitor); Mesuagenin D (inhibitor); (3-Bromo-propyl)-trimethyl-ammonium (inhibitor); N-(14-methylallyl)norgalanthamine (inhibitor); TACRINE(8)-4-AMINOQUINOLINE (inhibitor); LYSICAMINE (inhibitor); CRYPTADINE B (inhibitor); N-isopropylnorlitebamine (inhibitor); GENESERINE (inhibitor); 4-formylphenyl-O-beta-Dglucopyranoside (inhibitor); DECIDIUM (inhibitor); BIS(18)-HUPERZINE B (inhibitor); MESUAGENIN A (inhibitor); (4-Bromo-butyl)-trimethyl-ammonium (inhibitor); N-n-dodecyl-7-methoxytacrine hydrochloride (inhibitor); 1-benzene sulfonyl-cis-2,6-dimethyl piperidine (inhibitor); 3-hydroxy-N,N,N-trimethylbenzenaminium iodide (inhibitor); 5-Chloro-1,2,3,4-tetrahydro-acridin-9-ylamine (inhibitor); 6-Methyl-4-(4-phenylpiperazin-1-yl)coumarin (inhibitor); 6-Methyl-4-(4-o-tolylpiperazin-1-yl)coumarin (inhibitor); Bis(14)-Huperzine B (inhibitor); MMB-4 (activator); 1-Deoxy-1-Thio-Heptaethylene Glycol (inhibitor); CORONARIDINE (inhibitor); BIS(20)-HUPERZINE B (inhibitor); (-)-huperzine B (inhibitor); But-3-enyl-trimethyl-ammonium bromide (inhibitor); 3,7-BIS(DIMETHYLAMINO)PHENOTHIAZIN-5-IUM (inhibitor); Isosorbide-di-(4-nitrophenyl carbamate) (inhibitor); (5-Bromo-pentyl)-trimethyl-ammonium (inhibitor); 1,3-Bis-(3-imidazolidin-2-yl-phenyl)-urea (inhibitor); BZYX (inhibitor); BIS(12)-HUPERZINE B (inhibitor); Isosorbide-di-phenylcarbamate (inhibitor); (1R)-1,2,2-TRIMETHYLPROPYL (S)-METHYLPHOSPHINATE (inhibitor); Carinatumins B (2) (inhibitor); N-benzylnorlitebamine (inhibitor); (3-Hydroxy-2-methyl-phenyl)-trimethyl-ammonium (inhibitor); N-butylnorlitebamine (inhibitor); N-n-propyl-7-methoxytacrine hydrochloride (inhibitor); Beta-L-fucose (inhibitor); (2-Ethoxy-ethyl)-trimethyl-ammonium iodide (inhibitor); Propidium (inhibitor); 3-(4-o-Tolylpiperazine-1-carbonyl)coumarin (inhibitor); 9-hydrazino-1,2,3,4-tetrahydroacridine (inhibitor); (S,S)-(-)-bis(12)-hupyridone (inhibitor); 3-(2,5-Dioxo-pyrrolidin-1-yl)-benzoic acid (inhibitor); Cis-2,6-dimethyl-1-methyl sulfonyl piperidine (inhibitor); 6-Methyl-4-(4-benzoylpiperazin-1-yl)coumarin (inhibitor); 2-Hex-5-enyl-5-non-8-enyl-3,4-dihydro-2H-pyrrole (inhibitor); Huprine Y (inhibitor); MESUAGENIN B (inhibitor); (R)-tacrine(10)-hupyridone (inhibitor); N-propylnorlitebamine (inhibitor); 4ALPHA-(HYDROXYMETHYL)-4ALPHA-DEMETHYLTERRITREM B (inhibitor); 2-Hex-5-enyl-5-non-8-enyl-pyrrolidine (inhibitor); N-ALLYLNORGALANTHAMINE (inhibitor); 5-Hex-5-enyl-2-nonyl-3,4-dihydro-2H-pyrrole (inhibitor); 6,8-Dichloro-1,2,3,4-tetrahydro-acridin-9-ylamine (inhibitor); 1-(3-Bromomethyl-phenyl)-2,2,2-trifluoro-ethanone (inhibitor)
Investigative: Tetraethylene Glycol (inhibitor); 6-methoxy-2,9-dimethyl-9H-beta-carbolin-2-ium (inhibitor); 3-(2-N-Piperidyl-acetamino)-rutaecarpine (inhibitor); 3-[2-(1-Benzyl-piperidin-4-yl)-ethyl]-1H-indazole (inhibitor); OBIDOXIME (inhibitor); 6-hydroxy-2,9-dimethyl-9H-beta-carbolin-2-ium (inhibitor); 10-Hydroxy-infractopicrin (inhibitor); 4-formylphenyl-O-beta-D-ribopyranoside (inhibitor); NPRx-30 (modulator); CP-126998 (modulator); TRIMEDOXIME (inhibitor); (2-Mercapto-ethyl)-trimethyl-ammonium iodide (inhibitor); 9-Ethyl-beta-carboline (inhibitor); 3-(3-Carboxy-propionylamino)-benzoic acid (inhibitor); N-allylnorlitebamine (inhibitor); TURBINATINE (inhibitor); (2-Chloro-ethyl)-trimethyl-ammonium chloride (inhibitor); 3-[(1s)-1-(Dimethylamino)Ethyl]Phenol (inhibitor); 2-morpholino-N-phenethylpyrimidin-4-amine (inhibitor); TASPINE (inhibitor); GANSTIGMINE (inhibitor); Pseudopalmatine trifluoroacetate (inhibitor); Allyl-trimethyl-ammonium (inhibitor); CHLORPYRIFOS (inhibitor); Trimethyl-(3-nitro-phenyl)-ammonium iodide (inhibitor); Petrosamine (inhibitor); 7-Chloro-1,2,3,4-tetrahydro-acridin-9-ylamine (inhibitor); BIS(8)-HUPERZINE B (inhibitor); 9-amino-7H-dibenzo[de,h]quinolin-7-one (inhibitor); 2-Hex-5-enyl-5-nonyl-pyrrolidine (inhibitor); BW284C51 (inhibitor); Trimethyl-(4-oxo-pentyl)-ammonium iodide (inhibitor); N-isobutylnorlitebamine (inhibitor); BIS(16)-HUPERZINE B (inhibitor); TERRITREM B (inhibitor); (4-Iodo-butyl)-trimethyl-ammonium iodide (inhibitor); N-isopropylnorlitebamineN-methoiodide (inhibitor); CHOLINE IODIDE (inhibitor); (3R)-9-amino-3-methyl-1,2,3,4-tetrahydroacridine (inhibitor); 4-[4-(benzhydryloxy)piperidino]butyl benzoate (inhibitor); Pseudocolumbamine trifluoroacetate (inhibitor); AP-2238 (inhibitor); 3-(4-Phenylpiperazin-1-carbonyl)coumarin (inhibitor); (2-Butyryloxy-ethyl)-trimethyl-ammonium iodide (inhibitor); Galanthamine derivative (inhibitor); (S)-tacrine(10)-hupyridone (inhibitor); Dimethyl-pent-4-enyl-ammonium bromide (inhibitor); Hexyl-trimethyl-ammonium (inhibitor); BIS(9)-HUPERZINE B (inhibitor); 9-Amino-1,2,3,4-tetrahydro-acridine-1,7-diol (inhibitor); 3-(4-Benzoylpiperazine-1-carbonyl)coumarin (inhibitor); Isosorbide-2-benzylcarbamate-5-tosylate (inhibitor); Monoisopropylphosphorylserine (inhibitor); 8-Chloro-1,2,3,4-tetrahydro-acridin-9-ylamine (inhibitor); ETHYLPHENSERINE (inhibitor); Infractopicrin (inhibitor); (S,S)-(-)-bis(10)-hupyridone (inhibitor); N-benzyl-2-morpholinopyrimidin-4-amine (inhibitor); N-benzyl-2-(pyrrolidin-1-yl)pyrimidin-4-amine (inhibitor); 1,4-Di(berberine-9-O-yl)ethane dibromide (inhibitor)
Investigative: 6-methoxy-1,2-dimethyl-9H-beta-carbolin-2-ium (inhibitor); 9-O-[3-(Phenylamino)propyl]-berberine bromide (inhibitor); Isosorbide-di-(benzylcarbamate) (inhibitor); 9-O-[2-(Phenylol-1-yloxy)ethyl]berberine bromide (inhibitor); 3-[4-(benzylmethylamino)butoxy]xanthen-9-one (inhibitor); (24S)-ethylcholesta-7,9(11),22(E)-triene-3b-ol (inhibitor); MEMOQUIN (inhibitor); 3-(dimethylamino)phenyl phenylcarbamate (inhibitor); Isosorbide-2-benzylcarbamate-5-cyclopentanoate (inhibitor); 9-O-[4-(Phenylol-1-yloxy)butyl]berberine bromide (inhibitor); 2-Propyl-beta-carboline-2-ium iodide (inhibitor); 3,6,9,12,15-Pentaoxaheptadecane (inhibitor); N,N'-(1',11'-undecydene)-bis-(-)-nor-MEP (inhibitor); 6-hydroxy-2-methyl-9H-beta-carbolin-2-ium (inhibitor); 9-O-[3-(2-Pyridinoxyl)butyl]-berberine bromide (inhibitor); 9-O-[2-(Phenylol-1-yloxy)hexyl]berberine bromide (inhibitor); 3-(2-Diethylamino-propionamino)-rutaecarpine (inhibitor); (-)-Tolserine (inhibitor); CHF-2819 (inhibitor); Isosorbide-2-(methylcarbamate)-5-mononitrate (inhibitor); N,N'-(1',9'-nonylene)-bis-(-)-nor-MEP (inhibitor); N-n-pentyl-7-methoxytacrine hydrochloride (inhibitor); 3-(2-Diethylamino-acetamino)-rutaecarpine (inhibitor); 1,11-bis(pyridinium)-undecane dibromide (inhibitor); 6-hydroxy-1,2-dimethyl-9H-beta-carbolin-2-ium (inhibitor); (RS)-tacrine(10)-hupyridone (inhibitor); 3-[7-(benzylmethylamino)-heptyloxy]xanthen-9-one (inhibitor); Huprine-Tacrine Heterodimer (inhibitor); Haloxysterol D (inhibitor); Iso-OMPA (inhibitor); Huprine X (inhibitor); 9-O-[5-(Phenylol-1-yloxy)pentyl]berberine bromide (inhibitor); CLEBOPRIDE (inhibitor); N,N'-(1',5'-pentylene)-bis-(-)-nor-MEP (inhibitor); 3-[8-(benzylmethylamino)octyloxy]xanthen-9-one (inhibitor); N-n-heptyl-7-methoxytacrine hydrochloride (inhibitor); 3-(2-N-Piperidyl-propionamino)-rutaecarpine (inhibitor); Haloxysterol C (inhibitor); N-benzyl-2-thiomorpholinopyrimidin-4-amine (inhibitor); N,N'-(1',7'-heptylene)-bis-(-)-nor-MEP (inhibitor); N,N'-(1',12'-dodecydene)-bis-(-)-nor-MEP (inhibitor); LIPOCRINE (inhibitor); 3-(2-N-Pyrrolyl-propionamino)-rutaecarpine (inhibitor); N-Methyl-1'H-phenothiazine-1'-carboxamide (inhibitor); HALOXYSTEROL A (inhibitor); 6-hydroxy-1,2,9-trimethyl-9H-beta-carbolin-2-ium (inhibitor); N-n-nonyl-7-methoxytacrine hydrochloride (inhibitor); 3-[5-(benzylmethylamino)pentyloxy]xanthen-9-one (inhibitor); 7-Oxo-7H-dibenzo[de,g]quinoline (inhibitor); 24-ethyl-cholest-7-ene-3,5,6-triol (inhibitor); Methyl Phosphinic Acid (inhibitor); 1,2-Di(berberine-9-O-yl)ethane dibromide (inhibitor); Ethyl octylfluorophosphonate (inhibitor); Isosorbide-2-(methylcarbamate)-5-benzoate (inhibitor); 1-ETHOXY-2-(2-ETHOXYETHOXY)ETHANE (inhibitor); 1,9-bis(pyridinium)-nonane dibromide (inhibitor); 3-[3-(benzylmethylamino)propoxy]xanthen-9-one (inhibitor); 3-(2-N-Pyrrolyl-acetamino)-rutaecarpine (inhibitor); 6-chlorotacrine hydrochloride (inhibitor); BENZOQUINONE (inhibitor)
Investigative: N,N'-(1',10'-decylene)-bis-(-)-nor-MEP (inhibitor); 2,3-dihydropyrrolo[2,1-b]quinazolin-9(1H)-imine (inhibitor); CAPROCTAMINE (inhibitor); 4-ISOPROPYLPHENSERINE (inhibitor); Isosorbide-di-(ethylcarbamate) (inhibitor); 3-[6-(benzylmethylamino)hexyloxy]xanthen-9-one (inhibitor); N-n-hexyl-7-methoxytacrine hydrochloride (inhibitor); 9-O-[3-(4-Nitro-phenoxyl)butyl]-berberine bromide (inhibitor); 1,3-Di(berberine-9-O-yl)ethane dibromide (inhibitor); THIOCTIC ACID (inhibitor); TOLSERINE (inhibitor); N-n-octyl-7-methoxytacrine hydrochloride (inhibitor); AP-2243 (inhibitor); Isosorbide-2-benzylcarbamate-5-cyclopropanoate (inhibitor); 24-ethylcholest-6-ene-3,5-diol (inhibitor); 9-O-[3-(Phenylol-1-yloxy)propyl]berberine bromide (inhibitor); 9-Ethyl-2-methyl-beta-carboline-2-ium iodide (inhibitor); HALOXYSTEROL B (inhibitor); XANTHOSTIGMINE (inhibitor); 6-methoxy-2-methyl-9H-beta-carbolin-2-ium (inhibitor); N,N'-(1',8'-octylene)-bis-(-)-nor-MEP (inhibitor); N,N'-(1',6-hexylene)-bis-(-)-nor-MEP (inhibitor); LAWSARITOL (inhibitor); 1,10-bis(pyridinium)-decane dibromide (inhibitor); 6-methoxy-1,9-dimethyl-9H-pyrido[3,4-b]indole (inhibitor); 9-O-[3-(4-Bromo-phenoxyl)butyl]-berberine bromide (inhibitor); N-phenethyl-2-(pyrrolidin-1-yl)pyrimidin-4-amine (inhibitor); 2-(Acetylamino)-2-Deoxy-a-D-Glucopyranose (inhibitor); CHLORANIL (inhibitor); NSC-23180 (inhibitor); Isopropyl dodecylfluorophosphonate (inhibitor); Bis-7-tacrine (inhibitor); 3,4,5,6-Tetrachloro-[1,2]benzoquinone (inhibitor); Chlorphrifos oxon (inhibitor); 5,6-dinitroacenaphthoquinone (inhibitor); 1,2-NAPHTHOQUINONE (inhibitor); PARAOXON (inhibitor); 2-(N-Morpholino)-Ethanesulfonic Acid (inhibitor); Fucose (inhibitor); 4-(4-butylpiperidin-1-yl)-1-o-tolylbutan-1-one (inhibitor)
